# apobec1

Organism: Homo sapiens
Source: Harmonizome dataset GeneRIF Biological Term Annotations
Set type: biological term
Association: gene-biological term associations from literature-supported statements describing functions of genes
Measurement: association by literature curation

apolipoprotein B mRNA editing enzyme, catalytic polypeptide 1. This gene encodes a member of the cytidine deaminase enzyme family. The encoded protein forms a multiple-protein editing holoenzyme with APOBEC1 complementation factor (ACF) and APOBEC1 stimulating protein (ASP). This holoenzyme is involved in the editing of C-to-U nucleotide bases in apolipoprotein B and neurofibromatosis-1 mRNAs. Multiple transcript variants encoding different isoforms have been found for this gene. [provided by RefSeq, Feb 2015] (NCBI Entrez Gene Database, 339)

Genes (13):
SYNCRIP, APOBEC1, APOBEC2, APOBEC3A, A1CF, PPARG, NF1, APOBEC3C, APOBEC4, CEBPB, AICDA, APOB, APOBEC3B
